De Novo Myelodysplastic Syndromes
Homo sapiens, Harmonizome dataset DisGeNET Gene-Disease Associations

Link: https://www.disgenet.org/browser/0/1/0/C0280451
Set type: disease
Association: gene-disease associations curated from genetic association studies
Measurement: genetic association by data aggregation from genome-wide association and other genetic association studies

Genes (25):
CDKN2A DCTN6 FANCB ZNRD2 JAK2 MVD U2AF1 PSMD9 IFI27 SRSF2 IDH2 KMT2A SEPTIN9 TMED7 RUNX1 RPS14 TMED7-TICAM2 DNAI1 NLRP2 NBN BCL2L10 TICAM2 CDKN2B HPGDS TP53
